# HP_ENTROPION

Organism: Homo sapiens
Source: MSigDB 2026.2.Hs, Human Phenotype Ontology

Entropion. An abnormal inversion (turning inward) of the eyelid (usually the lower) towards the globe. Entropion is usually acquired as a result of involutional or cicatricial processes but may occasionally be congenital. [https://orcid.org/0000-0003-0986-4123, PMID:19125427]

Members (32):
- ERCC5 (ERCC excision repair 5, endonuclease)
- ABCA12 (ATP binding cassette subfamily A member 12)
- ATP6V1E1 (ATPase H+ transporting V1 subunit E1)
- POLR3A (RNA polymerase III subunit A)
- DDB2 (damage specific DNA binding protein 2)
- ERCC4 (ERCC excision repair 4, endonuclease catalytic subunit)
- LMNA (lamin A/C)
- TP63 (tumor protein p63)
- ALOX12B (arachidonate 12-lipoxygenase, 12R type)
- NIPAL4 (NIPA like domain containing 4)
- LRRC8C (leucine rich repeat containing 8 VRAC subunit C)
- ALDH1A3 (aldehyde dehydrogenase 1 family member A3)
- GMNN (geminin DNA replication inhibitor)
- ALOXE3 (arachidonate epidermal lipoxygenase 3)
- LIPN (lipase family member N)
- ERCC2 (ERCC excision repair 2, TFIIH core complex helicase subunit)
- POLH (DNA polymerase eta)
- ATP6V1A (ATPase H+ transporting V1 subunit A)
- SULT2B1 (sulfotransferase family 2B member 1)
- HLA-B (major histocompatibility complex, class I, B)
- ZMPSTE24 (zinc metallopeptidase STE24)
- CYP4F22 (cytochrome P450 family 4 subfamily F member 22)
- XPC (XPC complex subunit, DNA damage recognition and repair factor)
- PPP2R1A (protein phosphatase 2 scaffold subunit Aalpha)
- ERCC3 (ERCC excision repair 3, TFIIH core complex helicase subunit)
- SEPHS1 (selenophosphate synthetase 1)
- SDR9C7 (short chain dehydrogenase/reductase family 9C member 7)
- TGM1 (transglutaminase 1)
- ERCC6 (ERCC excision repair 6, chromatin remodeling factor)
- XPA (XPA, DNA damage recognition and repair factor)
- ASPRV1 (aspartic peptidase retroviral like 1)
- IKZF1 (IKAROS family zinc finger 1)

Exact source: HP:0000621
